Organism: Mus musculus
Source: miEAA, GO Annotations indirect mature

microRNAs (36):
- mmu-let-7b-5p
- mmu-miR-101a-3p
- mmu-miR-1195
- mmu-miR-1199-5p
- mmu-miR-129-5p
- mmu-miR-139-5p
- mmu-miR-149-5p
- mmu-miR-150-5p
- mmu-miR-155-5p
- mmu-miR-182-5p
- mmu-miR-199a-3p
- mmu-miR-1a-3p
- mmu-miR-214-3p
- mmu-miR-298-5p
- mmu-miR-29b-1-5p
- mmu-miR-3082-5p
- mmu-miR-3088-3p
- mmu-miR-3089-5p
- mmu-miR-3099-3p
- mmu-miR-30a-5p
- mmu-miR-30c-5p
- mmu-miR-342-5p
- mmu-miR-344d-3p
- mmu-miR-344e-3p
- mmu-miR-3470a
- mmu-miR-363-5p
- mmu-miR-410-3p
- mmu-miR-433-3p
- mmu-miR-5101
- mmu-miR-5135
- mmu-miR-665-3p
- mmu-miR-706
- mmu-miR-709
- mmu-miR-759
- mmu-miR-804
- mmu-miR-876-5p

microRNA set: nitric-oxide synthase regulator activity (GO:0030235)
